Organism: Homo sapiens
Source: Enrichr library DisGeNET
Set type: genes associated with a disease
Resource: https://www.disgenet.org

Genes (27):
AICDA, B2M, BLM, CD19, CD40, CD40LG, CNBP, CR2, CSNK2A1, CXCR4, EPG5, ERCC2, ICOS, IKBKG, IL2RG, ITK, PMM2, RAG1, RAG2, RNF168, SH2D1A, SP110, TCN2, TNFRSF13B, TNFRSF13C,
UNG, XIAP

Gene set: Immunoglobulin G subclass deficiency (finding)
